GO term: regulation of endocytosis
Species: Dictyostelium discoideum
Database: Gene Ontology annotations
Description: Any process that modulates the frequency, rate or extent of endocytosis.
Identifier: GO:0030100
Parent terms: is a regulation of transport; is a regulation of cellular component organization
Regulates: regulates endocytosis
Child terms with annotated genes: negative regulation of endocytosis (17); positive regulation of endocytosis (23); regulation of pinocytosis (35); regulation of phagocytosis (35)
Aspect: biological process
Evidence codes: IBA biological aspect of ancestor

Genes annotated directly (1):
- rab4 (Rab GTPase): involved in, IBA

Further genes annotated to more specific terms (61):
abpE-1 abpE-2 atg1 carA-1 carA-2 ChLim cshA DDB_G0272550 DDB_G0280527 DDB_G0281809 DDB_G0282055 DDB_G0284825 DDB_G0285969 DDB_G0287845 DDB_G0288147 DDB_G0288977 DDB_G0293920 DDB_G0294557 drkD elmoA erkB fcsB forG gacG gacW
gefB gefX gpaD gpbA grlL hbx5-1 hbx5-2 limF lst8 mybG myoK ndkC-1 ndkC-2 ndrA ngap pakB paxB pdkA piaA pikA pikB pkaC pkbA pkgB proA
proB rab14 rab21 rab7A rapA rasB rasD rasG rasS rheb rpkA
